Organism: Homo sapiens
Source: Harmonizome dataset Pathway Commons Protein-Protein Interactions
Set type: interacting protein
Association: protein-protein associations from low-throughput or high-throughput protein-protein interaction data
Measurement: association by data aggregation

Genes (18):
- MUC13 (mucin 13, cell surface associated)
- MUC21 (mucin 21, cell surface associated)
- MUC5B (mucin 5B, oligomeric mucus/gel-forming)
- MUC1 (mucin 1, cell surface associated)
- MUC17 (mucin 17, cell surface associated)
- MUC16 (mucin 16, cell surface associated)
- MUC3B (mucin 3B, cell surface associated)
- MUC19 (mucin 19, oligomeric (gene/pseudogene))
- MUC20 (mucin 20, cell surface associated)
- MUC2 (mucin 2, oligomeric mucus/gel-forming)
- MUC7 (mucin 7, secreted)
- MUC4 (mucin 4, cell surface associated)
- MUCL1 (mucin like 1)
- MUC12 (mucin 12, cell surface associated)
- MUC3A (mucin 3A, cell surface associated)
- MUC15 (mucin 15, cell surface associated)
- MUC6 (mucin 6, oligomeric mucus/gel-forming (gene/pseudogene))
- MUC5AC (mucin 5AC, oligomeric mucus/gel-forming)

Set: B3GNT8
UDP-GlcNAc:betaGal beta-1,3-N-acetylglucosaminyltransferase 8.  (NCBI Entrez Gene Database, 374907)
Link: http://www.ncbi.nlm.nih.gov/gene/374907
